Inh L3-5 SST OR5AH1P, allen brain
Homo sapiens, Human Reference Atlas ASCT+B tables

Located in: Primary motor cortex
Organ: allen brain
References: Bakken, Trygve E et al. 2021. “Comparative Cellular Analysis of Motor Cortex in Human, Marmoset and Mouse.” Nature 598 (7879): 111–19. https://doi.org/10.1038/s41586-021-03465-8.; https://doi.org/10.1038/s41586-021-03465-8

Gene markers (3):
ADAMTS5, FBXL7, SST
